# UNCX (UNC homeobox)

Organism: Homo sapiens
Source: ChEA3, ARCHS4 co-expression library
Content: the 300 genes whose expression follows the factor's most closely across public RNA-seq samples

Co-expressed genes (300):
MAP6 SCRT1 NHLH1 CNIH2 FNDC5 KLHL35 LHX5 ELAVL3 MAP1B KIF5C LHX2 GPC2 PHF21B NEFM INA RSPO3 STMN2 LINGO1 ROBO3 APC2 GDAP1L1 TMEM200B ELAVL4 BARHL2 GNG8
LHX1 MEX3A CNTN2 CTXN1 ASIC1 DDAH2 RPS15AP38 CDKN1C DPYSL4 INSM1 EOMES TAC3 CELF5 EBF3 SCRT2 TCAF1 ZFHX2 PTH2 TUBA1A CHST8 ISLR2 MYT1 NACAD STMN4 DEFB104A
TMEM121B NPIPA3 DEFB104B TUBB2B SYT5 CAMK2N2 TAGLN3 SINHCAFP3 NKAIN4 GPR153 FAM171A2 CABP7 GDF11 TPSG1 RND2 GAL3ST4 ONECUT3 LENG9 NKAIN1 H3P6 BASP1 ZNF48 MAB21L3 STAG2 NAV1
HNRNPA1P40 BRSK2 ZNF579 MPP3 POU2F2 DPYSL3 MAB21L2 TPBGL MIDN PAGR1 NME7 KHDRBS3 GNG3 PCBP4 RGMB ELFN1 LEMD1 TMEM163 GTF2IP1 CACNB3 RPL17P25 SHC2 LRRC55 RAB15 GPM6A
UCHL1 SVBP TTC9B STMN3 SBK1 ONECUT2 PGM5P2 TBR1 CASTOR3P MAP4K4 PPP1R1A CELF3 DMRTA2 CARMIL3 INAFM1 EFS FBLL1 ANO8 GDI1 TMEM169 DRC5 NAT14 PCGF2 CECR2 REEP2
DBNDD1 SPINK9 DRAXIN DTX3 MDGA1 CELSR3 ATCAY TTC3 CPNE9 NPM1P40 SERF1B CUTA KLHDC8B DALRD3 GNAS ZNF618 TM7SF2 CRABP1 H3-3A SREK1IP1 FAM89B SSBP3 FEZF1 MSANTD3-TMEFF1 KIAA0408
SMARCA4 TMEM200C GAP43 ZC3H13 INSM2 SEZ6L2 SLIT1 IGF2BP2 SOX12 GNAZ RPL17P37 ZNF302 CNGB1 TENM4 DPYSL5 TBC1D3I NDUFB8 EFNA3 ZFHX4 ANKRD13B RBP7 CCDC34 ZBTB46 RPS15AP11 MORN4
NEDD8 ZSCAN18 MTND3P25 GAREM2 NDUFB11 GJD2 NDN ONECUT1 XKR4 PCDHA13 CCDC112 RBP1 NCAM1 TSPAN11 PPP2R5B NFASC SEPTIN3 SRRM3 PLPPR3 DCC VPS37D TUBAP2 DLL3 CRMP1 MXRA7
PRKCG GDF1 CPT1C SYP MTCO2P2 H3C9P RPL36AP43 UBL5 CNTFR FAM219A ZNF428 UBE2QL1 ZNF608 H3P36 LCMT2 PSG2 COX7C SHOX NOVA1 PPDPF CAMKV CERK IFT27 HCN3 AGAP3
TRAPPC4 ARMCX7P TMEM198 SHISA6 RPL36AP39 RPL37A EYA2 ADCYAP1 EBF2 BTBD7P1 AGPAT4 BCRP3 CCDC184 MATCAP1 CRH TCEAL5 HTATSF1P1 LRRC4C GALNT8 MYO16 TRH DUSP8 RPSAP48 ARK2C MDK
CHN2 LUC7L SPAG11B NALF1 CLIP3 GMFB EMX2 TUBB3 LDOC1 ARVCF RNF122 ARHGEF9 BEND5 BAZ2B NLGN2 KALRN MINDY2 DRD2 MAGED4B DENND6B DYNLT2B GDPD1 IRGQ AP2A2 NYAP1
CDK5R2 SNN ZNF358 CWC15 CELF6 MYO6 NARF SCAMP5 REM2 STK3 MARK4 HSD11B1L SAT2 DYNC1I2 ZC3H8 RPL37P6 KCNH8 ALKBH7 TAFA5 PLA2G4B PALM MTCL3 NHLH2 LRRIQ1 FBXL18
